Transcription factor: ARNTL2 (basic helix-loop-helix ARNT like 2)
Species: Homo sapiens
Database: ChEA3 tissue library, ovary
Content: genes co-expressed with the factor in samples of this tissue

Co-expressed genes (300):
E2F7, ITGA6, PKIA, DLC1, ZNF367, RP11-381E24.4, NCEH1, MSANTD3, MRPL49P2, LA16C-13E4.3, RRAS2, KATNBL1P3, RP11-173A8.2, SUPT4H1P1, SMURF2, AGPS, TCP1, BNIP3P4, AC098826.5, AC109631.1, FRMD6, CDV3, MAPKAP1, GNG12, CDCA2,
MMP16, NT5E, GPR151, NLN, MICAL2, FTLP8, RARS1P1, YES1, CDC27, RP11-1070A24.1, PLK2, H2BC17, UBA6, AC021106.1, BUB3, CTNNAL1, RP11-479I16.2, AXL, DLG1, RP11-745A24.1, SACS, RP3-468K18.6, SLC25A32, CYCSP40, H2BC11,
DPY19L1, RP11-677M14.6, RAC1P7, PGM2, SSR3, UQCRBP2, SLC71A2, RGS20, RP1-39G22.4, AC009303.3, RP11-761B3.1, RRM2B, RP11-270F18.2, HSPA8, DNM1L, TARS1, UTP15, ACTRT3, UGCG, NFU1P2, PSMD1, SLC25A14P1, RP11-170N16.2, STAC, MTND3P23,
PSMD2, OPA1, DEPDC1, RP3-425C14.6, ATP5MFP1, RP11-408I18.9, DSTNP1, SCHIP1, AP001258.5, AC011043.1, PLEK2, YARS2, AL022067.1, CMPK1, WSB2, SLC20A1, GNB4, MB21D2, RBL1, SRPK1, CAB39, SNRPCP19, RECQL, RP11-479F13.1, RP11-447G11.1,
GNG11, AP3S1, PLAU, RP11-119H12.4, AGPS-DT, CDK17, OSBPL8, CLMP, BLID, POP1, NUDCD1, WDR36, PPP4R1, CCT2, PRKACB, RP11-17P16.2, HMGN1P12, TPRKBP2, RP11-299J3.6, NEMP2, GTF2H1, ECT2, BTBD10, RP1-179N16.3, IARS1,
ERGIC2, CTC-370J7.1, CCDC68, GNG10, TLCD4-RWDD3, RP11-278C7.2, PTPN11, RP11-1017G21.3, ELL2, CTC-479C5.11, TNFRSF10D, FOXL1, CTB-60B18.15, KIF18A, AC096921.2, SLK, RP11-28B23.1, RP11-365D23.2, TIMM9P2, MELK, MSN, CTC-308K20.4, CENPN, SERBP1, FBXO5,
RP4-612C19.2, IPO11, SETD9, CCDC28A-AS1, RAB3B, RP11-253M7.3, RP11-55J15.2, SUV39H2, H3C3, TDP1, PPIHP1, RP11-153F5.3, RARS1, ALCAM, HSPE1P28, RP11-290D2.5, LYARP1, NCBP1, RP11-797J4.1, ERCC6L, MCMBP, HBS1L, REXO2, CTD-2218G20.1, RP11-125O5.2,
H2AC4, UAP1, TUBA1B, AIMP1P2, BAG2, NDC1, FAR2, IL1A, SLC35G1, RP11-792A8.3, CEP55, CCNE2, FGF2, RP11-564D11.3, PRDX1, TWF1, RP11-541M12.3, NBN, RPEP1, KPNB1, H3C1, ULBP3, GSTO1, RP11-27I1.4, DENR,
XRCC4, ETF1, MTRF1L, TTK, CARNMT1, UBE2FP3, STK17A, RP11-295P22.2, ALX1, FAR1, PSMA1, RP11-447H19.4, ASPH, BTF3P6, DIMT1, CCNB1, CCNH, RP11-525G12.1, CCNA2, RP13-122B23.9, AFAP1L1, API5, CTD-2339M3.1, OTUD6B, RP11-454L9.2,
RP11-201O14.2, RP11-345I18.1, PRSS23, DLGAP5, B3GLCT, NCAPG, CGB8, GPR180, RP11-138H8.4, PDCD2, SRSF1, WDR43, NDUFB1P1, POLR3G, RP11-545J16.1, CTD-2372A4.1, CHAC2, ADRB2, RP11-272L13.2, UTP20, NPM1, RP11-667M19.4, ASCC3, PBK, CENPI,
NUP37, TGM2, SET, RP11-209D20.2, NRG1, TAF5, SUSD5, SLC35G2, CDK1, ERBIN, ECSCR, AC087350.1, GLYATL1P2, VEPH1, IKBIP, AL109923.1, CCT4, VDAC1, YOD1, CDC42EP3, CAPRIN2, AC018867.1, IL13RA2, GLIPR1, ANXA2,
CDC25A, COX6B1P5, MYBL1, SNAPC1, GPR176, GBE1, RP13-488H8.1, CCDC43, CASP3, CEP78, MFF, RPL22L1, JAK1, PSMD14, FEZ2, RPL39P26, ZFP91, IGKV1OR-2, PFN1P3, SMIM18, RPS3AP3, AKAP12, CDC6, SPATS2L, DDIAS
